Organism: Mus musculus
Source: Gene Ontology annotations
Aspect: biological process
Evidence codes: IMP mutant phenotype

Genes annotated directly (1):
- Mif (macrophage migration inhibitory factor (glycosylation-inhibiting factor)): involved in, IMP PMID:11756671

Further genes annotated to more specific terms (20):
Cd36, Cd74, Ddx1, Ddx21, Dhx36, Fcer1g, Kit, Laptm5, Mavs, Nr4a3, Plcg2, Rigi, Rtn4, Sema7a, Sirt1, Spon2, Ticam1, Tlr2, Tlr4, Wnt5a

GO term: positive regulation of myeloid leukocyte cytokine production involved in immune response
Any process that modulates the rate, frequency, or extent of the production of a cytokine that contributes to the immune response.
Identifier: GO:0061081
Parent terms: is a positive regulation of cytokine production involved in immune response
Regulates: positively regulates myeloid leukocyte cytokine production
Child terms with annotated genes: positive regulation of myeloid dendritic cell cytokine production (6); positive regulation of mast cell cytokine production (3); positive regulation of macrophage cytokine production (11)
